Organism: Macaca mulatta
Source: Gene Ontology annotations
Aspect: biological process
Evidence codes: IBA biological aspect of ancestor; IEA electronic annotation

Genes annotated directly (3):
- RAB10 (RAB10, member RAS oncogene family): involved in, IEA
- RAB3GAP1 (RAB3 GTPase activating protein catalytic subunit 1): involved in, IEA
- RAB3GAP2 (RAB3 GTPase activating non-catalytic protein subunit 2): involved in, IBA; IEA

GO term: establishment of protein localization to endoplasmic reticulum membrane
The directed movement of a protein to a specific location in the endoplasmic reticulum membrane.
Identifier: GO:0097051
Synonyms: establishment of protein localisation in endoplasmic reticulum membrane; establishment of protein localization in endoplasmic reticulum membrane
Parent terms: is a establishment of protein localization to endoplasmic reticulum; is a establishment of protein localization to membrane
